Compound: enoxolone
Species: Homo sapiens
Database: DSigDB
Evidence: PubChem bioassay activity

Targets (1):
- GMNN (geminin DNA replication inhibitor): Potency 26.6086 uM
